globular heart
Mus musculus, Mouse Genome Informatics, Mammalian Phenotype annotations of single-gene genotypes

overall shape of the heart is more rounded than usual, lacking a distinct apex

Identifier: MP:0031511
Synonyms: globose heart; round heart; rounded heart
Parent terms: is a abnormal heart shape

Genes whose perturbation gives this phenotype (11):
- Nf1 (neurofibromin 1): Nf1<tm1Fcr>/Nf1<tm1Fcr> PMID:7926784
- Casz1 (castor zinc finger 1): Casz1<Gt(CJ0565)Wtsi>/Casz1<Gt(CJ0565)Wtsi> PMID:25190801
- Myh10 (myosin, heavy polypeptide 10, non-muscle): Myh10<tm2Rsad>/Myh10<tm2Rsad> PMID:9356462
- Atp2a2 (ATPase, Ca++ transporting, cardiac muscle, slow twitch 2): Atp2a2<tm1Fwuy>/Atp2a2<tm1Fwuy> PMID:11679415
- Tmem94 (transmembrane protein 94): Tmem94<em1Mcvm>/Tmem94<em1Mcvm> PMID:30526868
- Zswim8 (zinc finger SWIM-type containing 8): Zswim8<em1Jtm>/Zswim8<em1Jtm> PMID:37553261
- Gaa (glucosidase, alpha, acid): Gaa<tm1Vdp>/Gaa<tm1Vdp> PMID:9384603
- Hspb7 (heat shock protein family B (small) member 7): Hspb7<tm1.2Chen>/Hspb7<tm1.2Chen> PMID:29078393
- Zfpm2 (zinc finger protein, multitype 2): Zfpm2<tm1Sho>/Zfpm2<tm1Sho> PMID:10892744
- Mrgprd (MAS-related GPR, member D): Mrgprd<tm5Mjz>/Mrgprd<tm5Mjz> PMID:30339496
- Ntrk3 (neurotrophic tyrosine kinase, receptor, type 3): Ntrk3<tm1Par>/Ntrk3<tm1Par> PMID:9405689
